GO term: maintenance of inflorescence meristem identity
Species: Arabidopsis thaliana
Database: Gene Ontology annotations
Description: The process in which an organism retains a population of inflorescence meristem cells, preventing the commitment of all stem cell progeny to a differentiated cell fate.
Identifier: GO:0010077
Parent terms: is a maintenance of meristem identity
Aspect: biological process
Evidence codes: IBA biological aspect of ancestor; IGI genetic interaction; IMP mutant phenotype

Genes annotated directly (9):
- AGL20 (AGAMOUS-like 20): acts upstream of or within, IGI with BOP2, BOP1 PMID:20626659
- AGL24 (AGAMOUS-like 24): acts upstream of or within, IGI with BOP2, BOP1 PMID:20626659 | involved in, IMP PMID:14716314
- AGL8 (AGAMOUS-like 8): acts upstream of or within, IGI with BOP2, BOP1 PMID:20626659
- BLH8 (BEL1-like homeodomain 8): acts upstream of or within, IGI with RPL, LFY PMID:18298668
- LFY (floral meristem identity control protein LEAFY (LFY)): acts upstream of or within, IGI with BLH8, RPL PMID:18298668 | involved in, IBA
- NSN1 (GTP-binding family protein): acts upstream of or within, IMP PMID:22357616
- RING1A (RING 1A): involved in, IMP PMID:19097900; IBA
- RING1B (RING 1B): involved in, IMP PMID:19097900; IBA
- RPL (POX (plant homeobox) family protein): acts upstream of or within, IGI with BLH8, LFY PMID:18298668
